Cerebellar Hypoplasia
Homo sapiens, Enrichr library GeDiPNet 2023

Set type: genes associated with a disease
Resource: http://gedipnet.bicnirrh.res.in/

Genes (189):
TBCK, PAFAH1B1, TUBGCP6, RELN, CEP55, KATNIP, WNT1, COL4A1, PARN, ATP2B3, L1CAM, DPM2, PI4KA, HDAC6, PMPCA, ERCC1, CACNA1G, RAB3GAP1, VRK1, CDC42, MUSK, DHFR, CENPE, SON, DISC1,
POLR3A, KIF14, WDR35, FLNA, PIGG, SNX14, MARS2, FKRP, EPG5, MFSD2A, OCLN, STAG2, SMARCE1, SLC25A19, BLTP1, ARID1A, DYNC2I1, FGFR2, ATCAY, AHCY, TOE1, CCDST, COL3A1, PIEZO2, PIGA,
PCLO, NDE1, CEP120, RTEL1, RXYLT1, TUBB, GPAA1, BRF1, FLG, TRAPPC9, VAC14, ITPR1, CSF1R, SLC25A24, MYO5A, TERC, TSEN2, WDR37, RARS2, FRMD4A, MAB21L1, B3GALNT2, STUB1, PLG, B4GAT1,
TERT, SIX3, MAST1, FLVCR2, EOMES, GJB6, DYNC2I2, ARSI, SLC1A3, TMEM107, RHOBTB2, YME1L1, MBTPS2, ATP6V1A, ATG5, POMGNT2, LAMB1, ATRIP, C2CD3, NMNAT2, ERF, TUBB2B, ERMARD, ERCC6, CWF19L1,
DYNC2H1, ATP6V1E1, TAPT1, USP18, KIAA0586, POMGNT1, CHMP1A, ATP5F1A, GPX4, TUBB3, INPP5K, CIT, TWIST1, MAPK8IP3, RBBP8, GPSM2, PTF1A, TP53RK, USP9X, SMARCB1, OPHN1, BICD2, VPS13B, CEP104, SIL1,
PLA2G6, POMT2, GMPPB, LARGE1, SLC25A1, NONO, FIG4, MAP2K2, NDUFA6, CSPP1, CRPPA, FKTN, DAG1, ROGDI, CAMTA1, WDR81, FGFR1, CACNA1A, CASK, PSAT1, RBM10, ATP6V0A2, COASY, GPHN, CCDC22,
SLC35A2, DKC1, KCTD3, VLDLR, BUB1B, POMT1, AFG3L2, ABAT, PACS1, PMM2, ROBO3, TSEN54, MAN1B1, POMK, SEPSECS, ADGRG1, ATAD3A, TCTN2, TINF2, IFT80, POLR3B, CTNNA2, MSTO1, CENPF, GJB2,
RNF113A, ACD, TREX1, GLI3, PHGDH, RAC1, CARS2, MACF1, PIGT, CDK5, MKS1, PIGU, NFIX, ASNS
